Phenotype: determination of digestive tract left/right asymmetry
Species: Danio rerio
Database: ZFIN single-gene phenotypes, by affected structure or process
Description: Determination of the asymmetric location of various parts of the digestive tract with respect to the left and right halves of the organism. The digestive tract is the anatomical structure through which food passes and is processed.
Identifier: GO:0071907
Synonyms: determination of gut left/right asymmetry; determination of left/right asymmetry of the digestive tract
Parent terms: is a determination of left/right symmetry; part of digestive tract development
Child terms with annotated genes: determination of intestine left/right asymmetry (10); determination of stomach left/right asymmetry (1)
Aspect: biological process

Genes whose perturbation gives this phenotype (32):
- pdx1 (pancreatic and duodenal homeobox 1): (process quality) WT + MO1-pdx1 ZDB-PUB-010807-13
- enpp2 (ectonucleotide pyrophosphatase/phosphodiesterase 2): (disrupted) AB + MO5-enpp2 ZDB-PUB-121102-39
- trib3 (tribbles pseudokinase 3): (disrupted) WT + MO1-trib3 ZDB-PUB-140123-11
- tbx16 (T-box transcription factor 16): (decreased occurrence) AB + MO3-tbx16 ZDB-PUB-170629-1
- dnah6 (dynein, axonemal, heavy chain 6): (disrupted) WT + MO1-dnah6 ZDB-PUB-160227-1
- furina (furin, paired basic amino acid cleaving enzyme a): (process quality) furina<hu119/hu119> ZDB-PUB-150217-3
- vangl2 (VANGL planar cell polarity protein 2): (decreased occurrence) vangl2<tc240/tc240> ZDB-PUB-181127-43; (occurrence) vangl2<tc240/tc240> ZDB-PUB-181127-43
- noto (notochord homeobox): (decreased process quality) noto<n1/n1> (AB) ZDB-PUB-990607-10; (decreased process quality) pd24Tg + MO3-noto ZDB-PUB-130709-51
- camk2a (calcium/calmodulin dependent protein kinase II alpha): (disrupted) WT + MO2-camk2a ZDB-PUB-100719-59
- tspan6 (tetraspanin 6): (decreased occurrence) tspan6<tsu10ci/tsu10ci> ZDB-PUB-190803-9
- dnaaf1 (dynein axonemal assembly factor 1): (occurrence) dnaaf1<tm317b/tm317b> ZDB-PUB-181127-43; (decreased occurrence) dnaaf1<tm317b/tm317b> ZDB-PUB-181127-43
- tspan4a (tetraspanin 4a): (decreased occurrence) tspan4a<tsu2cd/tsu2cd> ZDB-PUB-190803-9
- spaw (southpaw): (process quality) spaw<t30973/t30973> ZDB-PUB-131218-17; (decreased occurrence) spaw<s457/s457> ZDB-PUB-181127-43; (occurrence) spaw<s457/s457> ZDB-PUB-181127-43
- hspb7 (heat shock protein family B (small) member 7): (process quality) WT + MO3-hspb7 ZDB-PUB-131119-28
- lamb1a (laminin subunit beta 1a): (decreased process quality) pd24Tg + MO2-lamb1a ZDB-PUB-130709-51; (decreased process quality) lamb1a<s804/s804> ZDB-PUB-130709-51; (decreased process quality) lamb1a<s804/s804>; s854Tg ZDB-PUB-130709-51
- hspb12 (heat shock protein, alpha-crystallin-related, b12): (process quality) WT + MO3-hspb12 ZDB-PUB-131119-28
- pkd2 (polycystic kidney disease 2): (decreased occurrence) pkd2<tc321/tc321> ZDB-PUB-181127-43; (occurrence) pkd2<tc321/tc321> ZDB-PUB-181127-43
- dnaaf4 (dynein axonemal assembly factor 4): (disrupted) AB + MO1-dnaaf4 + MO2-dnaaf4 ZDB-PUB-130607-13
- mcamb (melanoma cell adhesion molecule b): (decreased occurrence) TU + MO3-mcamb ZDB-PUB-170608-5
- camk2g1 (calcium/calmodulin dependent protein kinase II gamma 1): (disrupted) WT + MO1-camk2g1 ZDB-PUB-100719-59
- tdgf1 (teratocarcinoma-derived growth factor 1): (decreased process quality) tdgf1<m134/m134> (AB) ZDB-PUB-990607-10
- gpr22a (G protein-coupled receptor 22a): (process quality) WT + MO1-gpr22a + MO4-tp53 ZDB-PUB-141022-1
- bmpr1aa (bone morphogenetic protein receptor type 1Aa): (disrupted) bmpr1aa<hu4087/hu4087> ZDB-PUB-111025-3
- bms1 (BMS1 ribosome biogenesis factor): (disrupted) bms1<sq163/sq163> ZDB-PUB-121010-24
- gjc4b (gap junction protein gamma 4b): (disrupted) WT + MO1-gjc4b ZDB-PUB-091023-7
- setdb2 (SET domain bifurcated histone lysine methyltransferase 2): (disrupted) WT + MO2-setdb2 ZDB-PUB-110128-11; (disrupted) WT + MO1-setdb2 ZDB-PUB-110128-11
- rock2b (rho-associated, coiled-coil containing protein kinase 2b): (decreased occurrence) WT + MO1-rock2b ZDB-PUB-181127-43; (occurrence) WT + MO1-rock2b ZDB-PUB-181127-43
- nphp4 (nephronophthisis 4): (process quality) WT + MO6-nphp4 ZDB-PUB-120503-24; (process quality) WT + MO4-nphp4 ZDB-PUB-120503-24; (process quality) WT + MO5-nphp4 ZDB-PUB-120503-24
- cep20 (centrosomal protein 20): (disrupted) AB + MO1-cep20 ZDB-PUB-181127-82
- camk2b2 (calcium/calmodulin dependent protein kinase II beta 2): (disrupted) WT + MO2-camk2b2 ZDB-PUB-100719-59
- tbxta (T-box transcription factor Ta): (decreased process quality) pd24Tg + MO1-tbxta ZDB-PUB-130709-51
- septin6 (septin 6): (process quality) WT + MO1-septin6 ZDB-PUB-140402-8; (process quality) WT + MO2-septin6 ZDB-PUB-140402-8

Further genes annotated to more specific terms (7):
cc2d1a dcdc2b hand2 ikzf5 klf8 rargb rfx2
